Organism: Homo sapiens
Source: Gene Ontology annotations
Aspect: biological process
Evidence codes: IDA direct assay; IEA electronic annotation

Genes annotated directly (2):
- BAX (BCL2 associated X, apoptosis regulator): involved in, IDA PMID:15214043
- NFKBIZ (NFKB inhibitor zeta): involved in, IEA

GO term: B cell receptor apoptotic signaling pathway
An extrinsic apoptotic signaling pathway initiated by the cross-linking of an antigen receptor on a B cell.
Identifier: GO:1990117
Synonyms: B cell receptor extrinsic apoptotic signaling pathway
Parent terms: is a B cell receptor signaling pathway; is a extrinsic apoptotic signaling pathway; part of B cell apoptotic process
